Organism: Homo sapiens
Source: DisGeNET, all sources
Class: Neoplastic Process

Score below 0.1, mostly text-mined (6):
BRAF, CDKN2A, HIF1A, NOTCH1, ZEB1, H3P10

Disease: Ameloblastic Carcinoma
UMLS: C1314678
